Organism: Homo sapiens
Source: MSigDB 2026.2.Hs, GO cellular component

Members (6):
PRKCZ, SERPINF1, MAP2, SPTBN4, NDEL1, TPX2

Gene set: GOCC_AXON_HILLOCK
axon hillock
Exact source: GO:0043203
